Organism: Rattus norvegicus
Source: Rat Genome Database disease ontology annotations
Evidence codes: ISO sequence orthology

Genes annotated directly (2):
- Apc (APC regulator of WNT signaling pathway): ISO from CTD; ISO from OMIM; ISO from ClinVar PMID:10083733
- Ctnnb1 (catenin beta 1): ISO from ClinVar PMID:11943721

Disease: hereditary desmoid disease
A syndrome characterized by extraintestinal manifestation of familial adenomatous polyposis that has material basis in in some cases by extreme 3' mutation in APC on 5q22.2.
Identifier: DOID:0111349
Synonyms: desmoid tumor caused by somatic mutation; familial infiltrative fibromatosis; FIF
Parent terms: is a familial adenomatous polyposis; is a Abdominal Neoplasms; is a Aggressive Fibromatosis
